Organism: Homo sapiens
Source: Harmonizome dataset InterPro Predicted Protein Domain Annotations
Set type: protein domain
Association: protein-protein domain associations by sequence similarity to domain signatures
Measurement: association by computational motif search

Genes (47):
CHRFAM7A CHRNA1 CHRNA10 CHRNA2 CHRNA3 CHRNA4 CHRNA5 CHRNA6 CHRNA7 CHRNA9 CHRNB1 CHRNB2 CHRNB3 CHRNB4 CHRND CHRNE CHRNG GABRA1 GABRA2 GABRA3 GABRA4 GABRA5 GABRA6 GABRB1 GABRB2
GABRB3 GABRD GABRE GABRG1 GABRG2 GABRG3 GABRP GABRQ GABRR1 GABRR2 GABRR3 GLRA1 GLRA2 GLRA3 GLRA4 GLRB HTR3A HTR3B HTR3C HTR3D HTR3E ZACN

Set: Neurotransmitter-gated ion-channel ligand-binding domain
Link: https://www.ebi.ac.uk/interpro/entry/IPR006202
